Organism: Drosophila melanogaster
Source: FlyEnrichr library GO Biological Process 2018
Set type: genes annotated to a Gene Ontology biological process

Genes (9):
Dis3, Dis3l2, Mtr3, Rrp4, Rrp40, Rrp42, Rrp45, Rrp46, Ski6

Gene set: ncRNA catabolic process (GO:0034661)
